very long chain acyl-CoA dehydrogenase deficiency
Mus musculus, Alliance of Genome Resources disease annotations

A lipid metabolism disorder that is characterized by deficiency of the enzyme very long chain acyl-CoA dehydrogenase that results in the inability to convert very long chain fatty acids.

Identifier: DOID:0080155
Synonyms: ACADVL; ACADVLD; ACADVL-RELATED DISORDER; deficiency of very long-chain Acyl-CoA dehydrogenase; very long-chain Acyl Coenzyme A dehydrogenase deficiency; VLCAD-C
Parent terms: is a muscular disease; is a lipid metabolism disorder; is a mitochondrial metabolism disease
Evidence codes: IEA electronic annotation; TAS traceable author statement

Associated genes (2):
- Acadl (acyl-Coenzyme A dehydrogenase, long-chain): implicated, TAS (Acadl<tm1Uab>) PMID:9861014
- Acadvl (acyl-Coenzyme A dehydrogenase, very long chain): implicated, TAS (Acadvl<tm1Uab>) PMID:11590124; TAS (Acadvl<tm1Vje>) PMID:15025677; TAS (Acadvl<tm1Vje>) PMID:12893739; 1 more | implicated via orthology, IEA based on ACADVL (Hsa)
